GO term: DNA 5-methylcytosine dioxygenase activity
Species: Xenopus laevis
Database: Gene Ontology annotations
Description: Catalysis of the reaction: 5-methylcytosine (5mC) in DNA + 2-oxoglutarate + O2 = 5-hydroxymethylcytosine (5hmC) in DNA + succinate + CO2. This reaction is the first step in the removal of cytosine methylated on position 5 in double-stranded DNA. This activity can iteratively oxidize 5hmC to 5-formylcytosine (5fC) and to 5-carboxylcytosine (5caC).
Identifier: GO:0070579
Parent terms: is a 2-oxoglutarate-dependent dioxygenase activity; is a catalytic activity, acting on DNA
Aspect: molecular function
Evidence codes: IDA direct assay; IEA electronic annotation

Genes annotated directly (4):
- tet2.L (tet methylcytosine dioxygenase 2 L homeolog): enables, IEA
- tet2.S (tet methylcytosine dioxygenase 2 S homeolog): enables, IEA
- tet3.L (tet methylcytosine dioxygenase 3 L homeolog): enables, IDA PMID:23217707; IEA
- tet3.S (tet methylcytosine dioxygenase 3 S homeolog): enables, IDA PMID:23217707; IEA
